Organism: Xenopus tropicalis
Source: Gene Ontology annotations
Aspect: biological process
Evidence codes: IBA biological aspect of ancestor

Genes annotated directly (1):
- smap1 (small ArfGAP 1): involved in, IBA

Further genes annotated to more specific terms (1):
- unc119 (unc-119 lipid binding chaperone)

GO term: regulation of clathrin-dependent endocytosis
Any process that modulates the frequency, rate or extent of clathrin-mediated endocytosis.
Identifier: GO:2000369
Synonyms: regulation of clathrin coated pit-dependent endocytosis; regulation of clathrin-mediated endocytosis
Parent terms: is a regulation of receptor-mediated endocytosis
Regulates: regulates clathrin-dependent endocytosis
Child terms with annotated genes: negative regulation of clathrin-dependent endocytosis (1)
